telencephalon development
Homo sapiens, Gene Ontology annotations

The process whose specific outcome is the progression of the telencephalon over time, from its formation to the mature structure. The telencephalon is the paired anteriolateral division of the prosencephalon plus the lamina terminalis from which the olfactory lobes, cerebral cortex, and subcortical nuclei are derived.

Identifier: GO:0021537
Synonyms: cerebrum development
Parent terms: is a animal gross anatomical part developmental process; part of forebrain development
Child terms with annotated genes: pallium development (121); subpallium development (12); lateral ventricle development (6); anterior commissure morphogenesis (3); telencephalon regionalization (2); olfactory lobe development (21); telencephalon cell migration (37); corpus callosum development (13)
Aspect: biological process
Evidence codes: IDA direct assay; IEA electronic annotation; ISS sequence or structural similarity

Genes annotated directly (2):
- BMP2 (bone morphogenetic protein 2): acts upstream of or within, IDA PMID:9187146 | involved in, IEA
- BMP4 (bone morphogenetic protein 4): acts upstream of or within, IDA PMID:9187146 | involved in, IEA

Genes annotated directly: involved in, IEA (9):
AVPR1A, AVPR2, FEZF1, FEZF2, LHX1, NRGN, PLXNA3, PLXNA4, SLC8A3

Genes annotated directly: involved in, ISS (4):
- HES5 (hes family bHLH transcription factor 5)
- SCN5A (sodium voltage-gated channel alpha subunit 5)
- SIX3 (SIX homeobox 3)
- ZDHHC16 (zDHHC palmitoyltransferase 16)

Further genes annotated to more specific terms (161):
SLC32A1, WDR62, ATP1A2, TSKU, CDK5R1, PAX6, RARA, LHX6, NOTCH2NLC, FOXB1, LRP8, MGARP, FAT4, PEX13, ID2, C12orf57, SLC38A2, KCNC1, DISC1, EOMES, FOXP1, KDM6B, DRD2, MFSD2A, EZH2,
GRIN3A, XRN2, PPP1R9B, CDK6, PLCB1, TRAPPC9, DAB1, SALL3, NUMB, TMEM14B, FLNA, TBR1, DRAXIN, CFL1, EIF2B5, PHLPP2, TUBB2A, BBS2, PAFAH1B1, SRD5A1, BTBD3, CSNK2A2, FUT1, MCPH1, LAMB1,
PALS1, SALL1, KIF14, HTR6, DMD, TMEM108, SOCS7, FOS, P2RY12, FEZ1, EFHC1, SCT, NUMBL, RTN4R, NARS1, EZH1, SUN1, MBOAT7, SHANK3, ROBO1, ATP2B4, XAB2, CSF1R, ZIC3, CCDC85C,
HTR5A, ZSWIM6, NSUN5, CNTNAP2, FGF13, SEMA6B, GART, GSX2, GSK3B, KCNA2, RELN, KIRREL3, ATP1B2, CXCL12, NOTCH2NLB, SKI, PTEN, SEMA3A, EFNA2, CASP3, KDM2B, SRD5A2, OGDH, KIF26A, NDE1,
INHBA, NFIB, EPHA5, AKIRIN2, NOTCH2NLA, ADAT2, SMC2, SLIT2, SLC2A1, TUBA1A, DAB2IP, RTN4RL1, SZT2, NEUROD1, BNIP3, FOXP2, AGTPBP1, EPHB3, GRIA1, ROBO2, EPHB2, SRGAP2C, NPY, FXR2, NCAPG2,
ARL13B, NEFL, DRD1, NCOA1, MDK, NF1, NDEL1, PHACTR1, BBS4, BLOC1S2, ATIC, RTN4, ZIC1, RYK, WNT5A, AQP1, UQCRQ, KCNA1, SRGAP2, ERBB4, BLOC1S6, COL3A1, MKKS, SUN2, ADGRG1,
SMC4, RTN4RL2, ADAT3, DIXDC1, FXR1, NTRK2, ARHGAP11B, LRRK2, ZMIZ1, PROX1, LPAR1
